beta-alanine transport
Macaca mulatta, Gene Ontology annotations

The directed movement of beta-alanine, 3-aminopropanoic acid, into, out of or within a cell, or between cells, by means of some agent such as a transporter or pore.

Identifier: GO:0001762
Parent terms: is a neutral amino acid transport; is a carboxylic acid transport; is a nitrogen compound transport
Aspect: biological process
Evidence codes: IBA biological aspect of ancestor; IEA electronic annotation

Genes annotated directly (1):
- SLC6A14 (solute carrier family 6 member 14): involved in, IBA; IEA
